Gene list: acvr1l
Species: Danio rerio
Database: FishEnrichr library GO Biological Process 2018
Set type: genes annotated to a Gene Ontology biological process

Genes (53):
- tbx5b (T-box transcription factor 5b)
- ezh2 (enhancer of zeste 2 polycomb repressive complex 2 subunit)
- lmo7b (LIM domain 7b)
- ctr9 (CTR9 component of Paf1/RNA polymerase II complex)
- surf6 (surfeit 6)
- tdgf1 (teratocarcinoma-derived growth factor 1)
- snrpd1 (small nuclear ribonucleoprotein D1 polypeptide)
- sox9b (SRY-box transcription factor 9b)
- pabpc1a (poly(A) binding protein, cytoplasmic 1a)
- paf1 (PAF1 homolog, Paf1/RNA polymerase II complex component)
- acd (ACD shelterin complex subunit and telomerase recruitment factor)
- crip2 (cysteine rich protein 2)
- zfpm2b (zinc finger protein, FOG family member 2b)
- popdc2 (popeye domain cAMP effector 2)
- tbx5a (T-box transcription factor 5a)
- ankrd6b (ankyrin repeat domain 6b)
- popdc3 (popeye domain cAMP effector 3)
- sox17 (SRY-box transcription factor 17)
- ugdh (UDP-glucose 6-dehydrogenase)
- csad (cysteine sulfinic acid decarboxylase)
- pbx2 (pre-B-cell leukemia homeobox 2)
- eaf1 (ELL associated factor 1)
- sox9a (SRY-box transcription factor 9a)
- hey2 (hes related family bHLH transcription factor with YRPW motif 2)
- tal1 (T-cell acute lymphocytic leukemia 1)
- crip1 (cysteine rich protein 1)
- ttc39c (tetratricopeptide repeat domain 39C)
- cacna1c (calcium voltage-gated channel subunit alpha1 C)
- enc3 (ectodermal-neural cortex 3)
- hey1 (hes related family bHLH transcription factor with YRPW motif 1)
- atg5 (ATG5 autophagy related 5 homolog (S. cerevisiae))
- sdc2 (syndecan 2)
- tnnt2a (troponin T type 2a (cardiac))
- ywhag1 (3-monooxygenase/tryptophan 5-monooxygenase activation protein, gamma polypeptide 1)
- eaf2 (ELL associated factor 2)
- ubxn10 (UBX domain protein 10)
- nuf2 (UF2 component of NDC80 kinetochore complex)
- adgrg6 (adhesion G protein-coupled receptor G6)
- actn2b (actinin, alpha 2b)
- cmlc1 (cardiac myosin light chain-1)
- zfpm2a (zinc finger protein, FOG family member 2a)
- birc5b (baculoviral IAP repeat containing 5b)
- fbn3 (fibrillin 3)
- rap1aa (RAP1A, member of RAS oncogene family a)
- birc5a (baculoviral IAP repeat containing 5a)
- foxc1a (forkhead box C1a)
- smyd3 (SET and MYND domain containing 3)
- atg7 (ATG7 autophagy related 7 homolog (S. cerevisiae))
- erp44 (endoplasmic reticulum protein 44)
- jupa (junction plakoglobin a)
- dand5 (DAN domain BMP antagonist family member 5)
- pbx4 (pre-B-cell leukemia transcription factor 4)
- nudc (nudC nuclear distribution protein)
